mitotic spindle absent from cell
Schizosaccharomyces pombe, PomBase single-locus phenotype annotations

A cell phenotype observed in the vegetative growth phase of the life cycle in which the cell does not contain a detectable mitotic spindle.

Identifier: FYPO:0002018
Synonyms: absent mitotic spindle; mitotic spindle absent from cell during vegetative growth
Parent terms: is a abnormal mitotic spindle

Genes whose perturbation gives this phenotype (5):
- sad1 (protein Sad1): sad1+ (wild_type, Overexpression, microscopy) PMID:7744953; sad1.1 (amino_acid_mutation, Not assayed or wild type, microscopy) PMID:7744953; sad1delta (deletion, microscopy) PMID:7744953
- nda3 (beta-1 tubulin): nda3-KM311 (amino_acid_mutation, Not assayed or wild type, microscopy) PMID:3040264; nda3-KM311 (amino_acid_mutation, Not assayed or wild type, microscopy) PMID:8978687
- brr6 (nuclear envelope protein Brr6/Brl1): brr6.ts8 (amino_acid_mutation, Not assayed or wild type, microscopy) PMID:22042620
- gtb1 (gamma-tubulin): gtb1+ (wild_type, Knockdown, microscopy) PMID:1770000
- alp21 (tubulin-specific chaperone cofactor E): alp21delta (deletion, microscopy) PMID:10341216
